Organism: Homo sapiens
Source: Harmonizome dataset Reactome Pathways 2024
Set type: pathway
Association: protein-pathway associations from curated pathways
Measurement: association by literature curation

Genes (53):
AKT1, ARAP1, ARHGAP35, BCAR1, BTC, CBL, CCND1, CCNE1, CDK2, CDK4, CDKN1B, CRK, DOCK1, DOK1, EGF, EGFR, ELMO1, ELMO2, ERBB2, ERBB3, ERBB4, EREG, GPNMB, HBEGF, HIF1A,
HRAS, KHDRBS1, KHDRBS2, KHDRBS3, KRAS, LRRK2, NR3C1, NRAS, NRG1, NRG2, NRG3, NRG4, PELP1, PTK6, PTPN1, PXN, RAC1, RASA1, RHOA, RPS27A, SFPQ, SOCS3, SRMS, STAP2, STAT3,
UBA52, UBB, UBC

Gene set: Signaling by Non-Receptor Tyrosine Kinases
Link: https://reactome.org/PathwayBrowser/#/R-HSA-9006927
